Organism: Saccharomyces cerevisiae S288C
Source: Alliance of Genome Resources disease annotations
Evidence codes: IEA electronic annotation

Associated genes (2):
- NTH1 (alpha,alpha-trehalase NTH1): implicated via orthology, IEA based on TREH (Hsa)
- NTH2 (alpha,alpha-trehalase NTH2): implicated via orthology, IEA based on TREH (Hsa)

Further genes annotated to more specific terms (9):
SKI2 SSO1 SKI3 CDC42 MYO2 MYO4 RRB1 YPR003C FAA2

Disease: diarrhea
A gastrointestinal system disease described as the condition of having frequent loose or liquid bowel movements. Acute diarrhea is a common cause of death in developing countries and the second most common cause of infant deaths worldwide. The loss of fluids through diarrhea can cause severe dehydration which is one cause of death in diarrhea sufferers. Along with water, sufferers also lose dangerous amounts of important salts, electrolytes, and other nutrients. There are at least four types of diarrhea: secretory diarrhea, osmotic diarrhea, motility-related diarrhea, and inflammatory diarrhea.
Identifier: DOID:13250
Synonyms: diarrheas; diarrhoea
Parent terms: is a gastrointestinal system disease; is a Digestive Signs and Symptoms
Child terms with annotated genes: secretory diarrhea (1); congenital diarrhea (7); Infantile Diarrhea (2)
